TG(24:1(15Z)/24:1(15Z)/20:4(5Z,8Z,11Z,14Z))
Homo sapiens, Harmonizome dataset HMDB Metabolites of Enzymes

Link: http://www.hmdb.ca/metabolites/HMDB52146
Set type: metabolite
Association: protein-metabolite associations by manual literature curation
Measurement: association by literature curation

Genes (34):
APOE, CPT1B, MTTP, CETP, LIPG, CPT1A, PNPLA3, MGLL, LIPA, PNLIPRP2, CES1, P4HB, LIPC, LIPF, PNLIPRP1, APOA1, PNLIP, CEL, SLC27A1, LIPE, MOGAT1, MOGAT2, CD36, APOC3, APOB,
PNPLA4, APOA4, APOA5, DGAT1, DGAT2, MOGAT3, PLB1, CPT2, LPL
